# H3K36me3 H1 Derived Mesenchymal Stem Cells

Organism: Homo sapiens
Source: Enrichr library Epigenomics Roadmap HM ChIP-seq
Set type: genes marked by a histone modification in a cell type, from ChIP-seq
Resource: http://www.roadmapepigenomics.org/

Genes (708):
HEBP1, GPR61, GRK1, RSPO3, DPYSL5, TULP4, GPAA1, PCDH7, CTSH, HSPB7, RNF112, LFNG, SH3RF3, IGFL4, ZNF469, FAM89B, DCAF4L1, SLIT1, PIGC, PIGZ, ZNF512B, ZCCHC3, RIC8A, CSTF2T, HSPA2,
COX5A, FTCD, ACAT2, URB1, CHEK1, GPR183, CNNM1, UBE2M, CEBPA, PLAGL2, DDI2, ADNP, ZNRF4, TIRAP, NID2, TYW2, NDUFS3, SOWAHB, HACL1, NLGN3, SOWAHA, PAQR9, MPST, CALML5, GDF5,
PODXL2, UBE2QL1, INA, PAX5, CLDN6, BPIFB4, MIR877, DNAJC4, VSX2, PLCD1, BET1L, UNC50, ASB8, FBXO44, PTGDS, SLC5A11, DQX1, NODAL, PADI6, CHTOP, FEZF1, LHX9, LDHAL6B, MST1R, FOXB1,
FAM110C, RBM15, CLMP, LRCH4, SOX30, CDX2, DCTN3, NAV1, BTBD19, APBA2, VAX2, KBTBD13, MIR369, PPP1R3G, TMEM145, MIR103A2, NTF3, TPTE, ITPRIP, IGFL2, DBX1, SNHG9, SUPT6H, PPM1N, GLRX3,
SEC16B, CTHRC1, ZNF562, TUBGCP4, RGS12, CYP1B1, PER2, ROPN1L, GABPB2, SNORD34, IER5, ZCCHC14, FNDC4, TRIM55, LRRC37A3, CXCL12, RBPMS2, POU4F3, AGAP1, HTR1D, ALPL, FUT7, SLC46A2, ASPRV1, MIR92A1,
C1QL4, FLVCR1, SLC39A14, FAM78A, GADD45B, NDUFA6, SORCS2, ABHD16B, VLDLR, LAT, BTN2A2, LDHA, CAMKK1, PTGES, XYLB, DPH3, ADRB1, SLC22A23, LRRC20, RPP25, CYGB, UCN, GRAMD1B, EFNA5, GP1BA,
TTC33, KIAA0408, PCDHB4, KRTAP16-1, BRSK2, HUS1B, NCEH1, TAS2R4, SURF1, FGF21, WDR55, ACTBL2, HP, ZNF513, SNORD33, TMEM238, PTPRA, KLHDC7A, PCDHAC2, ZNF385A, LPIN1, NLK, CYB5R2, ENHO, FBXL6,
MIR451B, BTN2A1, EPX, RBM44, BASP1, PRDM6, SLC6A12, CYP26C1, PPP1R27, MNMIP1, SRCIN1, FBXO2, CHAD, SACK1A, CDH23, DNHD1, HTR1B, IDH2, KIAA1671, SLC1A7, BHLHE40, DLX5, MFAP4, MIR181B2, B3GALT5,
MBL1P, ADM, TRIL, AGRP, MIR429, GADD45G, THBD, SLFNL1, FBXO4, ARPC3, ZFP3, NUDT14, SNX32, TDP1, FGF4, HNRNPA0, CD24, EMID1, HSPB9, NPM2, ANXA4, DLX3, NPBWR1, NOLC1, LRRC14,
BTD, TRAM2, EEF1A1, NPRL2, CD6, TRAK1, TBX15, CCDC89, MYRIP, KRT10, TCF15, PRKRA, PCDHGA11, PTPN14, B3GAT3, KLHL29, POU4F2, RIMS4, AP2A2, LRRC37B, SPMIP8, CDK18, USH1G, CDK13, ATP12A,
TADA2B, HIPK2, HSF5, TWIST1, SEBOX, WDR26, SURF2, CLDN11, NPAS1, TRIM67, WNK1, CATSPER2, FCHSD1, DGKI, MIR186, ERLIN1, RPLP1, MEST, SLC39A5, C3, MIR135A1, FUT1, IGSF8, CITED2, UBB,
MIR451A, SYNDIG1, UBE2C, ZNF383, CABP2, FZD8, DHRS13, NPR2, EIF3J, PLA2G4D, HOXC10, PAX1, DLX1, TUBB2B, RIN1, FRG1, TSSK1A, PCSK6, TLX3, YBX2, EGFL7, ASB2, JUN, MIR144, RPS11,
DCAF4L2, SUSD3, ADCY10, MUC1, CIRBP, ACOT11, THRSP, SOAT2, CLN6, ZNF292, PCDHGA12, WNT7A, TSPYL5, CLCNKA, RPS15A, DLK1, PTPRJ, MIR412, GLI2, SOX7, KBTBD7, GNA14, PENK, TBX19, PRPH,
PNPLA5, PPOX, PLD4, HVCN1, POU5F2, R3HDML, CACNA1E, PHACTR3, PCDHGC5, ZNF266, OGG1, CLDN23, DDN, DUSP22, BMP7, TEX13B, MIR1231, POPDC2, USP20, TNFRSF12A, ACADVL, FIBP, PER1, PRDM13, SOX14,
DUSP2, BEND7, MFSD11, LGALS2, IAH1, ABCA3, FTH1, TSHZ3, SLC10A4, FOS, ZC3H12D, KCNT1, POMGNT1, MIR20A, CMTM1, KLHL8, AVP, CLDN4, LAG3, MIR10B, MIR497, MIR671, MSC, LIMS2, HOOK2,
SACK1H, ZNF326, MIR424, MKX, ADAT1, FOXI2, CHST8, GPR45, SGCA, ARRDC2, CD27, LGALS4, HPR, NRBP2, SLC13A3, PDE12, TNK2, LEFTY1, POM121L12, ADCY1, CA6, MIR107, SACK1F, AURKC, CTSK,
AMBP, CASP2, NDRG4, CGREF1, DENND1C, WNK2, MAP3K12, GTF2A2, ZIC1, FZD7, GZF1, MIR19A, CMTM2, SLC25A17, TARBP2, ZNF281, POFUT1, LIMD1, HK3, KCTD11, MATN1, IL17RB, MYLK3, PPDPF, ZNF865,
ADCY8, PRR18, SLC25A2, LDHAL6A, KCNG1, SNORD82, SLC17A9, LOXL1, MARVELD2, SERPIND1, C1QL2, MMP25, CCDC154, SYT5, ABHD14B, TCIRG1, SLC25A24, APLP1, CCND2, FOXS1, S100A2, FAM110D, GPR151, OXT, USP1,
GDI1, IL13, RHPN1, NEUROG3, NDUFB2, BTN2A3P, KLC1, TMSB10, HOXA6, MMP11, MYBPHL, PPP1R1A, FOXD3, IKBKG, ADAM32, RASGRP2, CAMK2B, CLDN3, ZC3H10, YY2, SHANK3, MYOG, MIR18A, CCDC87, MIR410,
PRLHR, FASTK, OR52W1, RAP1GAP2, KCNG3, HAND1, TST, TAC1, SNAPC5, PIEZO2, RBM33, CH25H, SUPT4H1, TMEM95, MIR146A, SPEF1, GJA3, NEFL, SPIN1, CLCNKB, PLA2R1, APOC2, MUC5B, MEG3, NOS3,
KCNE4, CCDC17, SLC45A1, SCIMP, ACTL7A, RPL28, DDX17, MYL3, CDKN2AIP, TBC1D30, HNRNPUL1, RANGRF, MPDU1, PRKD2, ADCY7, KCNS2, ALKBH5, PITPNM2, GSG1L, FBXO24, YIF1B, EFNA4, SEMA4D, GSTM4, RASIP1,
ABCB6, KCNB1, NOS1, UPK1A, COA5, SP5, ARC, AMDHD2, MIR17, VIM, CARD10, CDH26, SLC22A8, FAM193A, PPIF, OTOP1, ADRA2A, CHST13, BIRC7, SLIT2, ANKRD65, PIP5KL1, FADS6, PAX8, MIR409,
SIX6, SRRT, CLEC4A, NTN1, MAP1LC3A, FAM131C, CNNM2, LRP2BP, TDRD12, TUBGCP6, AGER, ADRA1A, TPTE2, SLC15A1, MGAT5, PPP4C, DPH3P1, KCNE1, KCNA3, LRRC37A, DDX56, TNNI3, MIR29B1, CTRL, ATP1A3,
PSMD5, SLC26A1, EGFR, PBXIP1, FBXL14, TICAM2, CHST15, DCAF4, SLC1A4, RRM2, ZNF593, TRIM44, PRSS21, TYSND1, ITGA2B, SRSF1, PCYOX1L, ALKBH6, USF1, PCDH1, KLHL30, GLO1, SACK1G, HOXC11, S100A3,
IGFLR1, FSCN3, ACTR8, HECTD3, ARF6, MLC1, GABRR2, RPL19, CD248, IGFL3, PTGS1, DNLZ, ZSCAN29, SEC14L5, NANOS3, SEMA3G, FBLN2, NRGN, MAB21L1, MIR195, HSPB2, VWCE, TCP11L2, PCDH8, SLC25A47,
PAQR7, UBTD1, TMX3, TTLL6, MIR22, RECQL4, GSC2, ZNHIT2, BCORL1, HERPUD2, SRA1, TMEM218, EPAS1, MIR668, CLDN24, PAX3, TRIM62, DDI1, MYBPH, SLC6A3, CCDC24, BLOC1S2, HCN2, LRRC37A2, PLCB2,
SF3B4, MIR29A, TRIM71, MIR744, NUDT8, PHOX2A, MIR328, NAA30, MIR503, TMTC3, DDIT3, ARFGAP3, LCN9, LMTK3, TMC6, HTRA1, LRRC24, EEF1A1P5, VIL1, TAF1D, KCNV2, AGBL2, CCS, HS3ST2, PPP1R13L,
BIN3, PURB, RC3H1, INPP5J, GPR21, GHSR, TMEM132E, MACROD1, MYH6, EMX1, MIR485, MAD2L2, KLF14, PRORSD1P, NAP1L5, PTPN18, CNOT6, RHOB, CEP290, NFATC1, PSD4, TLCD2, CHST2, TSSK1B, ZNF561,
HOXB5, GZMM, MIRLET7G, MIR19B1, KCNAB3, FARP2, CALHM1, MYH3
